Organism: Homo sapiens
Source: MSigDB 2026.2.Hs, WikiPathways

Members (18):
CACNA1A, CACNA1B, CPLX1, GDI1, NAPA, NSF, RAB3A, RIMS1, RPH3A, SNAP25, STX1B, STXBP1, STXBP5, STXBP6, SYP, SYT1, UNC13A, VAMP2

Set: WP_SNARE_COMPLEX_MACHINERY_IN_EXOCYTOSIS
SNARE complex machinery in exocytosis
Exact source: WP5621
